Disease: Buruli ulcer disease
Species: Rattus norvegicus
Database: Alliance of Genome Resources disease annotations
Description: A primary bacterial infectious disease that results in infection located in skin or located in subcutaneous tissue, has material basis in Mycobacterium ulcerans, which could be transmitted by insects. The bacterium produces a toxin, named mycolactone, which causes subcutaneous fat necrosis and inhibits an immune response. The infection has symptom nodule, which is a painless, mobile swelling in the skin.
Identifier: DOID:0050456
Synonyms: Bairnsdale ulcer; Buruli ulcer; Buruli ulcer diseases; BURULI ULCER, SUSCEPTIBILITY TO; Daintree ulcer; Mossman ulcer
Parent terms: is a primary bacterial infectious disease; is a chronic ulcer of skin; is a Nontuberculous Mycobacterium Infections
Evidence codes: IEA electronic annotation

Associated genes (1):
- Slc11a1 (solute carrier family 11 member 1): implicated via orthology, IEA based on SLC11A1 (Hsa)
